GO term: protein C-terminal S-isoprenylcysteine carboxyl O-methyltransferase activity
Species: Caenorhabditis elegans
Database: Gene Ontology annotations
Description: Catalysis of the reaction: S-adenosyl-L-methionine + protein C-terminal S-farnesyl-L-cysteine = S-adenosyl-L-homocysteine + protein C-terminal S-farnesyl-L-cysteine methyl ester.
Identifier: GO:0004671
Synonyms: protein-S-isoprenylcysteine O-methyltransferase activity
Parent terms: is a protein C-terminal carboxyl O-methyltransferase activity; is a S-adenosylmethionine-dependent methyltransferase activity
Aspect: molecular function
Evidence codes: IBA biological aspect of ancestor; IEA electronic annotation

Genes annotated directly (2):
- icmt-1 (Protein-S-isoprenylcysteine O-methyltransferase): enables, IEA; IBA
- M01E11.1 (Protein-S-isoprenylcysteine O-methyltransferase): enables, IEA; IBA
